Relations of Homo sapiens SLAIN1 in MSigDB transcription factor motif sets, through Pathway Commons

SLAIN1 has its expression controlled by AR; CUX1; FOXO4; GATA1; LEF1; MAZ; NR3C1; POU3F1; SMAD1; TLX2; ZEB1.